DN4 thymocyte differentiation
Homo sapiens, Gene Ontology annotations

The process in which a relatively unspecialized cell acquires the specialized features of a DN4 thymocyte. A DN4 thymocyte is a CD4-,CD8- thymocyte that is also CD44-,CD25-.

Identifier: GO:1904157
Parent terms: is a T cell differentiation in thymus
Aspect: biological process
Evidence codes: ISS sequence or structural similarity

Genes annotated directly (1):
- NFATC3 (nuclear factor of activated T cells 3): involved in, ISS
